Organism: Homo sapiens
Source: MSigDB 2026.2.Hs, GO biological process

Members (5):
- ALDH6A1 (aldehyde dehydrogenase 6 family member A1)
- DPYS (dihydropyrimidinase)
- DPYD (dihydropyrimidine dehydrogenase)
- GDA (guanine deaminase)
- XDH (xanthine dehydrogenase)

Gene list: GOBP_NUCLEOBASE_CATABOLIC_PROCESS
nucleobase catabolic process
Exact source: GO:0046113
